Sodium Camptothecin
Homo sapiens, Probes & Drugs

Targets (7):
- ALDH1A1 (aldehyde dehydrogenase 1 family member A1): biochemical pActivity 5.5
- CYP1A2 (cytochrome P450 family 1 subfamily A member 2): biochemical pActivity 5.5
- CYP3A4 (cytochrome P450 family 3 subfamily A member 4): biochemical pActivity 5.5
- HIF1A (hypoxia inducible factor 1 subunit alpha): biochemical pActivity 5.5
- HPGD (15-hydroxyprostaglandin dehydrogenase): biochemical pActivity 5.45
- HSD17B10 (hydroxysteroid 17-beta dehydrogenase 10): biochemical pActivity 5.5
- TOP1 (DNA topoisomerase I): cellular pActivity 4.92
